Compound: metoprolol
Species: Rattus norvegicus
Database: DrugCentral

Targets (4):
- Htr1a (5-hydroxytryptamine receptor 1A): pKi 5; gpcr
- Adrb1 (adrenoceptor beta 1): pIC50 6.3; gpcr
- Adrb2 (adrenoceptor beta 2): pIC50 6.3; gpcr
- Adrb3 (adrenoceptor beta 3): pIC50 6.3; gpcr
